cellular response to dexamethasone stimulus
Homo sapiens, Gene Ontology annotations

Any process that results in a change in state or activity of a cell (in terms of movement, secretion, enzyme production, gene expression, etc.) as a result of a dexamethasone stimulus.

Identifier: GO:0071549
Parent terms: is a cellular response to glucocorticoid stimulus; is a response to dexamethasone; is a cellular response to ketone
Aspect: biological process
Evidence codes: IBA biological aspect of ancestor; IDA direct assay; IEA electronic annotation; IMP mutant phenotype

Genes annotated directly (4):
- AQP1 (aquaporin 1 (Colton blood group)): involved in, IDA PMID:16711029
- NR3C1 (nuclear receptor subfamily 3 group C member 1): involved in, IMP PMID:12902338
- PCK1 (phosphoenolpyruvate carboxykinase 1): involved in, IBA
- PCK2 (phosphoenolpyruvate carboxykinase 2, mitochondrial): involved in, IBA

Genes annotated directly: involved in, IEA (13):
TFAP4, FECH, CFLAR, ATP5F1A, USP8, AXIN2, SRD5A1, TBX2, TGFB1, SERPINF1, ASS1, CASP9, ERRFI1
